Retrosplenial area, lateral agranular part
Mus musculus, Enrichr library Allen Brain Atlas

Set type: genes expressed above or below the brain average in a brain structure
Resource: http://www.brain-map.org/

Up-regulated or higher (301):
Dcc Acot9 Actl9 Adipor1 Adnp2 Alg9 Alkbh7 Angpt4 Ankrd7 Apba3 Apbb1 Arfrp1 Arhgap1 Arhgap32 Arid5b Armcx3 Arnt Atoh8 Bcor Best1 Birc7 Bmpr1b Bpifb2 C17ORF53 C17ORF59
C17ORF75 C2ORF70 C2ORF80 C9ORF116 Ca5a Camp Capn13 Casp8 Ccbe1 Ccn1 Ccnt1 Ccr5 Cd2bp2 Cd3g Cdc37l1 Cdca3 Cdh12 Cdh19 Cdk15 Cdkl1 Cdkn1a Cebpe Cela2a Cfap251 Chmp4c
Chodl CLEC18B Cln6 Clps Ccr4 Col13a1 Col9a2 Cpne8 Cux2 CXORF56 Cyb5rl CYP4F2 Dach2 Dcaf6 Dclre1a Dctn6 Dedd2 Dennd3 Dennd5b Depdc1a Dhh Dhps Hrh2 Dkk3 Dsg3
Dtl Dtwd2 Dusp6 Dvl2 Dydc1 Edn2 Egr2 Egr3 Eid2 Elovl2 Esyt3 Exosc10 Fadd Fam114a2 Fam131a Fam135a Fbxl12 Fbxo41 Fgf5 Fgf6 Fgf9 Fhip1b Flrt1 Fosb Fyb1
Gadd45b Gal3st2 Gatad2b Gca Gipc1 Gipc2 Glt8d2 Gnb1l Has2 Herc4 Hes5 Hmgcr Hoxb6 Hoxc12 Hoxc8 Hsf2bp Htatip2 Hvcn1 Ier5 Ifrd1 Igsf9 Insm2 Intu Iqcf1 Irs2
Jpt2 Jsrp1 Junb Kbtbd12 Kcnh3 Kcnh5 Kcnj8 Kcnq5 KIAA1244 KIAA1462 Kif2c Klk5 L3mbtl4 Lamc2 Ldb2 Ldhc Lingo2 Lipg Lmf1 LOC100129924 LOC102723903 Ltk Mak16 Mapkbp1 Mb
Mical2 Mmp13 Msh5 Mst1r Mtbp Mybl1 Mylk3 Naf1 Naif1 Ncoa5 Ndst3 Ndufaf3 Nectin3 Neurog1 Nfix Nfkbib Ngrn Nhej1 Nherf4 Nlk Nol4 Npnt Nr2c1 Tec Ntn4
Opn1sw Or2c1 Pak5 Pcsk1 Per1 Per3 Pi16 Pik3c2g Pim3 Pknox2 Pofut4 Poli Popdc2 Ppid Ppp1r14d Prag1 Prap1 Prex1 Prkd1 Prnd Prss50 Psd3 Ptgfrn Ptgs2 Ptpn23
R3hdm2 Rab11fip4 Rab3d Rab5b Rabif Rag2 Ralbp1 Rfx2 Rhoc Rnf169 Rnf186 Rptn Rptor S100a4 Sack1f Satb2 Scarf1 Sec11a Septin1 Sf3b1 Sgk2 Sh2b2 Sil1 Slamf1 Slc10a1
Slc10a5 Slc14a2 Slc16a7 Slc17a4 Slc27a5 Slc28a1 Nat2 Slc39a8 Slc46a1 Slc4a10 Slc61a1 Smarca4 Smchd1 Smpd1 Smpdl3b Smtnl1 Smyd5 Snap29 Sntb1 Sox17 Sp6 Spag5 Spam1 Spata2 Specc1l
Spry2 Srd5a2 Sstr4 St6galnac2 Stard8 Stat4 Ston2 Sulf2 Sumo2 Susd4 Susd5 Syt8 Sytl2 Taf2 Tbc1d30 Tbr1 Tecta Tes Tg Tgfbr1 Tiparp Tmem151a Tmem45b Tmem59 Tnfrsf11a
Tnnc1 Tnrc18 Toe1 Triap1 Trim50 Trit1 Trpv1 Ttc13 Ttc38 Tyrp1 Ubtd2 Ugt2a2 Vgll1 Vps13a Vps4a Wnt10a Zbtb16 Zbtb45 Zfp281 Zfp36l2 Zfp37 Zfpm2 ZNF175 ZNF334 ZNF627
Zp2

Down-regulated or lower (300):
Abcd4 Abcg2 Abhd5 Acaa2 Acadsb Ache Adamts12 Agbl3 Aimp2 Aldh16a1 Aldh18a1 Aldoc Als2 Ankrd35 Ankrd55 Apoe Aqp4 Arhgap24 Arhgef10 Arhgef16 Arpc1b Arpc2 Asb15 Ascc3 Bnc1
Asl Atg4a Atp13a4 Atp1a2 Rad54l Baz2b C14ORF37 C16ORF92 C17ORF70 C3ORF38 C5ORF45 Cacna2d2 Calb2 Capza1 Capza3 Ca3 Caskin2 Catsper3 Catsperb Cav1 Ccdc137 Ccdc83 Ccl28 Cct2 Cdc14b
Cdh16 Cdh23 Cdh5 Cdx2 Cela1 Cep120 Chek1 Chst2 Cldn9 Cln3 Col11a1 Col5a2 Colec12 Comtd1 Copb2 Cradd Creb3l3 Creb5 Ctla4 Cul7 Cxcr4 CYP2J2 Daam1 Daam2 Dbi
Dennd5a Dgka Dgkq Dhrs7 Dlk1 Dnajc1 Dntt Dpy19l4 Dytn Ece2 Eddm3b Eef2 Efemp1 Elovl5 Enpp4 Entpd2 Entpd5 Erbin Ercc4 F2 F2r Fah Fam120b Fbln7 Fdps
Fgfr1 Fgl1 Flii Gal Galnt1 Get1 Gfap Ghdc Gimap8 Gjc3 Glg1 Gltp Gmps Gpn3 Gpr137 Gpr45 Gsn Gtf3c5 H1f8 Hadh Haus8 Hcn3 Higd1b Hpx Hspb8
Id4 Idnk Ift52 Il6ra Inpp4b Inpp5f Ints3 Itga10 Itga2b Itih5 Katna1 Kcne4 Kcnk13 Kif5b Klhl5 Lamb2 Lgals8 Lig1 LOC100507656 Lrch1 Lrrc8e Lss Lyzl1 Map2k3 Gckr
Marchf2 Marveld2 Mdc1 Med8 Mef2b Mgarp Micos10 Mmp9 Mmut Mpnd Mrm2 Mrps28 Mvk Mylk Naa16 Nde1 Necab2 Nfkbie Nit2 Npc1 Nphs2 Nr1h4 Nts Nup43 Nxph4
Nynrin Odad2 Olfml1 Or4c3 OR4C45 Osbpl9 Osgin1 P4ha2 Panx3 Pag1 Pard3 Pbx3 Pcgf1 Pcsk6 Pdgfrl Pdk4 Peg10 Pglyrp2 Pgm1 Pigv Pik3r4 Pnma3 Pnpla2 Pofut2 Pold2
Polr3e Pou2f1 Ppcs Prelp Prr5l Ptgr2 Ptpn18 Qki Rad9b Rasgrp3 Rcl1 Rec8 Rfk Rftn1 Rfxank Rhbdf2 Rhog Rin2 Ripk4 Rnf151 Rpp40 Rps28 S100a16 S100b Scand1
Scn4b Sdc2 Sec24d Selenop Sema3d Sema6d Septin14 Septin4 SERPINA1 Serpind1 Sgcd Siglec1 Slain1 Slc13a1 Slc25a10 Slc26a2 Slc37a2 Slc38a1 Slc4a4 Slc5a3 Slc6a13 Slc6a9 Slc8a3 SLCO6A1 Sncaip
Snrpd2 Snx20 Snx22 Spag1 Sparc Spats1 Srbd1 Srpra Stab1 Tas2r142-ps5 Tbc1d4 Tbck Tbxas1 Tcta Tgif2lx1 Tmem171 Tmem176a Tmem186 Tmem205 Tmem209 Tmem35a Tmem53 Tmlhe Tmpo Tmx1
Tnk1 Tpp2 Tppp3 Trabd Traf5 Tslp Tspan4 Ttc12 Txndc5 Use1 Usp54 Utp6 Vat1 Vit Vmo1 Vps72 Wfdc5 Yif1a Ythdf3 Zbtb20 Zdhhc20 Zfhx3 Zfp521 Zfp618 ZNF502
